decreased urine ammonia level
Mus musculus, Mouse Genome Informatics, Mammalian Phenotype annotations of single-gene genotypes

a reduced amount of ammonia in the urine compared to the normal state

Identifier: MP:0011736
Synonyms: decreased ammonium excretion; reduced ammonium excretion; reduced urine ammonium level
Parent terms: is a abnormal urine ammonia level

Genes whose perturbation gives this phenotype (3):
- Rhcg (Rh family C glycoprotein): Rhcg<tm1Ibmm>/Rhcg<tm1Ibmm> PMID:19020613; Rhcg<tm1Tigm>/Rhcg<tm1Tigm> PMID:23281477
- Slc38a3 (solute carrier family 38, member 3): Slc38a3<m1Ingm>/Slc38a3<m1Ingm> PMID:26490457
- Slc4a4 (solute carrier family 4 (anion exchanger), member 4): Slc4a4<tm1Ges>/Slc4a4<tm1Ges> PMID:26224717; Slc4a4<tm1Ges>/Slc4a4<+> PMID:26224717
